posterior lateral line neuromast hair cell development (GO:0035677)
Danio rerio, FishEnrichr library GO Biological Process GeneRIF Predicted zscore

Set type: genes predicted for the term from their co-expression with genes already linked to it

Genes (82):
- adar (adenosine deaminase RNA specific)
- akt2 (AKT serine/threonine kinase 2)
- ccdc80 (coiled-coil domain containing 80)
- ccnb2 (cyclin B2)
- cdc14aa (cell division cycle 14Aa)
- chrna6 (cholinergic receptor, nicotinic, alpha 6)
- col12a1a (collagen, type XII, alpha 1a)
- col12a1b (collagen, type XII, alpha 1b)
- crb1 (crumbs cell polarity complex component 1)
- csnk1da (casein kinase 1, delta a)
- ctnna1 (catenin alpha 1)
- ctnnb2 (catenin, beta 2)
- ctsk (cathepsin K)
- dlx4b (distal-less homeobox 4b)
- dusp6 (dual specificity phosphatase 6)
- elovl4b (ELOVL fatty acid elongase 4b)
- eomesa (eomesodermin homolog a)
- epb41l5 (erythrocyte membrane protein band 4.1 like 5)
- erbb2 (erb-b2 receptor tyrosine kinase 2)
- fn1a (fibronectin 1a)
- foxo4 (forkhead box O4)
- fzd2 (frizzled class receptor 2)
- gatd3l (glutamine amidotransferase class 1 domain containing 3, like)
- gna12a (G protein subunit alpha 12a)
- guca1ab.1 (guanylate cyclase activator 1Ab.1)
- hs3st3l (heparan sulfate (glucosamine) 3-O-sulfotransferase 3-like)
- hspg2 (heparan sulfate proteoglycan 2)
- igf2b (insulin like growth factor 2b)
- il6st (interleukin 6 cytokine family signal transduce)
- inhbb (inhibin subunit beta B)
- inppl1b (inositol polyphosphate phosphatase-like 1b)
- jam3b (junctional adhesion molecule 3b)
- kdm7aa (lysine demethylase 7A a)
- kitlga (kit ligand a)
- lbx2 (ladybird homeobox 2)
- llgl1 (LLGL scribble cell polarity complex component 1)
- ltbp3 (latent transforming growth factor beta binding protein 3)
- mdka (midkine a)
- mmp14b (matrix metallopeptidase 14b (membrane-inserted))
- myh10 (myosin, heavy chain 10, non-muscle)
- myo1b (myosin IB)
- myo1cb (myosin Ic, paralog b)
- ndrg1b (N-myc downstream regulated 1b)
- net1 (neuroepithelial cell transforming 1)
- nme2a (NME/NM23 nucleoside diphosphate kinase 2a)
- nolc1 (nucleolar and coiled-body phosphoprotein 1)
- nrl (neural retina leucine zipper)
- opn1lw1 (opsin 1 (cone pigments), long-wave-sensitive, 1)
- opn1lw2 (opsin 1 (cone pigments), long-wave-sensitive, 2)
- opn4.1 (opsin 4.1)
- pals1a (protein associated with LIN7 1, MAGUK p55 family member a)
- pard6gb (par-6 family cell polarity regulator gamma b)
- pax6b (paired box 6b)
- pde6c (phosphodiesterase 6C, cGMP-specific, cone, alpha prime)
- pdgfrb (platelet-derived growth factor receptor, beta polypeptide)
- piezo1 (piezo type mechanosensitive ion channel component 1 (Er blood group))
- pkd2 (polycystic kidney disease 2)
- plxnb2a.1 (plexin b2a, tandem duplicate 1)
- ppfia1 (PTPRF interacting protein alpha 1)
- prdm5 (PR domain containing 5)
- prpf8 (pre-mRNA processing factor 8)
- quob (quattro b)
- rbp3 (retinol binding protein 3)
- rho (rhodopsin)
- rhol (rhodopsin, like)
- runx1 (RUNX family transcription factor 1)
- sema6d (semaphorin 6D)
- septin9a (septin 9a)
- serpine1 (serpin peptidase inhibitor, clade E (nexin, plasminogen activator inhibitor type 1), member 1)
- six3b (SIX homeobox 3b)
- six7 (SIX homeobox 7)
- slc6a9 (solute carrier family 6 member 9)
- smad2 (SMAD family member 2)
- smarcc1a (SWI/SNF related BAF chromatin remodeling complex subunit C1a)
- tbx2b (T-box transcription factor 2b)
- tfap2c (transcription factor AP-2 gamma (activating enhancer binding protein 2 gamma))
- tjp2b (tight junction protein 2b (zona occludens 2))
- trpv4 (transient receptor potential cation channel, subfamily V, member 4)
- unc119a1 (unc-119 lipid binding chaperone a1)
- vsx1 (visual system homeobox 1 homolog, chx10-like)
- wls (Wnt ligand secretion mediator)
- yap1 (Yes1 associated transcriptional regulator)
